mmu-miR-804
Mus musculus, Enrichr library TargetScan microRNA 2017

Set type: predicted targets of a microRNA
Resource: http://www.targetscan.org/

Genes (1734):
Aadacl3 Aak1 Abca9 Dcc Abcc9 Abcd2 Abcd3 Abcg5 Abhd13 Abhd17b Abhd2 Abi1 Abl2 Ablim1 Abtb3 Acacb Acap2 Acbd3 Acly Acsl1 Acss1 Actr1b Adamts15 Adamts17 Adamts18
Adamts19 Adamts4 Adamtsl1 Adcy1 Adgra3 Adgrd1 Adgrf2 Adgrf5 Adgrg2 Adgrg7 Adgrl1 Adhfe1 Adig Adra1a Adra2a Afdn Aff1 Afg2a Agap2 Ago1 Agpat3 Agrn Ahnak2 Ahsa1 Ak3
Akain1 Akap13 Akap5 Akap7 AKR1C4 Akt3 Alad Aldh1a3 Aldh1l2 Aldh3a2 Alg10 Alg14 Alkbh3 Alkbh8 Alpi Alpk3 ALPP Alppl2 Alx4 Amotl1 Anapc1 Angpt1 Ank Ank2 Ank3
Ankle2 Ankrd17 Ankrd27 Ankrd34a Ankrd45 Ankrd50 Anks6 Ano2 Ano7 Anp32a Anxa11 Aoc2 Ap4e1 Apba2 Aph1b Aplf Aplp2 Apobec2 APOL1 Apol8 Aqp1 Aqp2 Arcn1 Arfgap1 Arhgap21
Arhgap26 Arhgap36 Arhgap44 Arhgef17 Arhgef37 Arhgef7 Arid5b Arih1 Arl15 Arl3 Arpp21 Arrb1 Asah1 Asap1 ASB16-AS1 Ascc3 Ash1l Asph Astn1 Asxl1 Atad2b Atf7 Atg14 Atg2b Atg4b
Atp10a Atp10b Atp12a Atp2a2 Atp2b2 Atp2b3 Atp2c1 Atp6v0a2 Atp7b Atp8b4 Atrnl1 Atxn3 Atxn7l3 Aunip Auts2 B3galt1 B3galt4 B3galt5 B3gnt9 B4galt7 Baalc Bach2 Bag2 Bbs12 Bcas3
Bcl10 Bcl11b Bcl2 Bcl2l1 Bcl2l2 Bdh1 Bean1 Bend4 Bend6 Bend7 Bgn Bhlhe40 Bicd2 Bicral Bin3 Bloc1s2 Bmp3 Bmp4 Bmp8a Bmper Boll Brinp2 Brix1 Brpf3 Brsk2
Brwd1 Bsdc1 Bspry Btbd3 Btbd9 Btg1 Btla Bzw1 C11ORF45 C15ORF52 C16ORF45 C16ORF52 C16ORF71 C17ORF102 C18ORF25 C19ORF12 C1galt1 C1ORF115 C1ORF116 C1ORF21 C1ORF226 C1ql2 C1ql3 C1qtnf1 C1QTNF8
C20ORF203 C21ORF91 C2cd4b C2ORF68 C2ORF71 C3ORF52 C3ORF70 C5ORF24 C6ORF120 C7ORF73 C8ORF4 Ca10 Cab39 Cables1 Cacfd1 Cacna1e Cacnb3 Cacng2 Cacng4 Calcb Cald1 Caln1 Camk1g Camta1 Capn11
Capn6 Capns1 Caprin1 Card11 Card19 Cask Casp3 Cass4 Cast Cat Cav2 Cbl Cbln4 Ccdc120 Ccdc34 Ccdc6 Ccdc80 Ccdc85c Ccdc88a Ccdc89 Ccdc93 Ccdc97 CCL21 Ccn4 Ccnd2
Ccnj Ccnjl Ccnyl1 Ccser1 Ccser2 Cd109 Cd164 Cd1d1 Cd209a Cd300lg Cd4 Cd47 Cd84 Cd8b1 Cd99l2 Cdc14b Cdc27 Cdc42 Cdh16 Cdh5 Cdhr1 Cdk5r1 Cdk6 Cdkl2 Cds2
Ceacam1 Celf2 Celf3 Celf6 Cend1 Cep104 Cep350 Cep44 Cers2 Cers6 CETP Cgref1 Chd7 Chic1 Chml Chrna10 Chst15 Chst2 Chst3 Chsy1 Ciapin1 Cibar1 Cilk1 Cimap2 Cipc
Cldn16 Cldn18 Cldn19 Cldn6 Clec12b Clec4g Clic4 Clic5 Clip2 Clmn Clock Clstn2 Cltc Clvs1 Clxn Clybl Cmpk2 Cmtm4 Cnksr2 Cnnm4 Cnot4 Cnot6l Cntd1 Cntnap2 Cobl
Cog3 Cog5 Col10a1 Col18a1 Col4a1 Col4a3 Col4a4 Col6a6 Commd8 Cops2 Copz1 Coq9 Coro1c Cox6b1 Cpa4 Cpeb3 Cped1 Cplx3 Cpsf7 Crb2 Creb1 Creb3l2 Creb5 Crebbp Crebzf
Creld1 Creld2 Crhbp Crnn Csf2rb Csmd3 Csnk1g1 Cst9 Ctnna3 Ctsc Ctsd Ctxn1 Cul1 Cul5 Cux1 Cxadr Cxcr2 Cxcr5 Cyb561 Cybb Cybrd1 Cyld Dab1 Dach1 Dcaf12l1
DCANP1 Dclk1 Dctn2 Ddit4l Ddx42 DEFB119 Dennd10 Dennd1b Des Desi1 Dffa Dgkb Dgke Dgkq Dhx35 Dido1 Diras2 Dis3 Disc1 Dixdc1 Dlg1 Dlg2 Dlg5 Dlgap1 Dlgap4
Dmd Dnah11 Dnah5 Dnah8 Dnai4 Dnajc27 Dnm1l Dok6 Dph6 Dpt Dpy19l3 Dpyd Drp2 Drc4 Drd1 Dsc2 Dscc1 Dsg1a Dst Dstyk Dtna Dtx1 Dusp4 Dusp9 E2f3
Eda Edar Edem1 Edem3 Eef2k Efcab3 Efemp1 Efr3b Ehd3 Eif1ax Eif1b Eif2a Eif3c EIF3CL Eif4b Eif4e3 Eif4ebp1 Eif5a2 Elmo1 Elmod3 Emb Emp2 Emsy En1 Enah
Enc1 Endog Enpp1 Entpd2 Eogt Epas1 Epb41l1 Epb41l4a Epb41l5 Epc2 Epg5 Epha3 Epha7 Ephb4 Epm2aip1 Epn1 Eps8 Erap1 Erbb4 Ermap Ermn Ermp1 Erp44 Errfi1 Ets2
Etv1 Etv3l Etv6 Exoc5 Exoc7 Extl2 F7 Fads1 Fam110a Fam120aos Fam120c Fam133b Fam13a Fam13b Fam13c Fam169b Fam170b Fam193a Fam20b Fam20c Fam3a Fam43b Fam50b Fam53b Fam81a
Fam91a1 Fam98a Fan1 Fancf Fat3 Fbxl2 Fbxl20 Fbxl22 Fbxl7 Fbxo28 Fem1c Ffar3 Fgd6 Fgf12 Fgf18 Fgf23 Fgfrl1 Fhip2a Fhl1 Filip1l Fjx1 Fkbp7 Flnc Flt1 Flt3l
Fmo2 Fnbp1 Fndc3a Fndc5 Fnta Fosl1 Foxc1 Foxf2 Foxk1 Foxm1 Foxn2 Foxn3 Foxo1 Foxp3 Fras1 Frem2 Frmd4a Frmd4b Fscn1 Fscn2 Fstl3 Fstl5 Fuca2 Fut8 Fut9
Fxn Fxyd5 Fxyd6 Fzd3 Gabra3 Gabrb3 Gabre Gabrp Galnt10 Galnt17 Galnt3 Galnt7 Garem2 Garin1b Gart Gas2l1 Gas7 Gata3 Gata6 Gatc Gatd1 Gclc Gcnt2 Gdap2 Gdf2
Gfra1 Gga1 Ggt5 Ghr Ghrl Gid8 Gigyf1 Gins1 Gja1 Gjc1 Gjd3 Glb1l2 Gli3 Glis3 Glp1r Glul Glyat Cycs Gm13377 Gnao1 Gnaq Gnat1 Gnpda1 Gnrhr Gns
Golph3 Gopc Gorab Gpa33 Gpam Gpatch2 Gpc6 Gpm6b Gpnmb Gpr107 Gpr156 Gpr26 Gpr62 Gprc5a Gprin3 Gpt2 Gpx6 Grb10 Grem2 Grhl3 Gria3 Grin2a Grin2b Grin2c Grk3
Grm1 Grm5 Grpel2 Gsk3b Gstm4 Gstt1 Gtf2h1 Ngb Gypa H2bc13 H2bc15 H2bc6 H2bc8 Hal Hapln1 Hapln3 Has2 Haus6 Havcr2 Hcn4 Hdac11 Hdac4 Hdac9 Hddc3 Hdhd2
Hdx Hectd1 Heg1 Herc2 Herc4 Hes2 Hgsnat Hif3a Hipk2 Hipk3 HIST1H2BO Hlcs Hmg20a Hmgb1 Hmgb3 Hnf1b Hnf4a Hnrnpa3 Homer1 Cpd Hook3 Hormad2 Hoxa10 Hoxc10 Hoxc8
Hpgd Hps1 Hps6 Hs6st1 Hsd3b2 Hspa12a Htr1f Htr2a Htr7 Huwe1 Iars1 Ice1 Icos Idh1 Ifit1bl2 Ifngr2 Igdcc4 Igf1 Igf2 Igf2bp1 Igfbp3 IGSF22 Ikzf2 Il16 Il17rd
Il1rap Il22ra2 Il33 Il36rn Il4ra Il6ra Il6st Ildr2 Impact Ina Ing4 Ino80d Inpp4a Insr Ippk Iqce Irak3 Irf4 Irf6 Itga2 Itga6 Itgbl1 Itih5 Itsn1 Itsn2
Iyd Jade1 Jakmip3 Jam2 Jazf1 Jmy Kank3 Kat6a Kcmf1 Kcna1 Kcna2 Kcna6 Kcne5 Kcnh8 Kcnip1 Kcnj10 Kcnj12 Kcnj15 Kcnj6 Kcnma1 Kcnn4 Kcns1 Kcns3 Kcnt2 Kctd2
Kctd3 Kctd7 Kdm4d Khdrbs1 Khnyn KIAA0368 KIAA0408 KIAA1522 Kif1b Klc1 Klf12 Klf13 Klhdc7a Klhl14 Klhl23 Klhl28 Klhl29 Klhl4 Klhl42 Klhl5 Klk10 Klk4 Kmt5a Kpna6 Kras
Krt6a Krt76 Krtap24-1 Krtap4-2 Ksr2 Lamp2 Lancl1 Lancl2 Lap3 Laptm4b Laptm5 Large1 Larp1b Larp4 Lats2 Lbh Lclat1 Lcor Lctl Ldb3 Ldlr Ldlrad3 Ldlrad4 Ldoc1 Leng8
Lgalsl Lhx1 Lif Lima1 Limk2 Lims1 LIMS3 LIMS4 Lin28b Lin7c Lingo4 Lman1 Lmo4 Lmx1b Lnpep Lnpk Lnx1 Loxl4 Lpl Lpp Lpxn Lrat Lratd1 Lrch1 Lrig1
Lrp11 Lrp4 Lrp8 Lrrc32 Lrrc55 Lrrc58 Lrrc59 Lrrc8c Lrrk1 Lrrn1 Lrrtm3 Lrrtm4 Lsm3 Ltbp1 Ltbr Ly6e Lyn Lynx1 Lysmd3 Lysmd4 Lyz1 Lztfl1 Lzts3 Macc1 Mageb1
Magi3 Magt1 Mal2 Malt1 Man1c1 Manea Map10 Map2 Map2k4 Map3k1 Map3k15 Map3k2 Gck Map6 Map9 Mapk8ip2 Mapk8ip3 Mapre2 Marchf1 Marchf7 Mark1 Marveld3 Masp1 Matcap1 Max
Mbd1 Mbd3 Mblac2 Mbtps2 Mcph1 Mctp2 Mcu Mdga1 Mdga2 Mdk Med13 Med22 Med28 Med4 Med6 Mef2c Meltf Mep1b Mesd Metap2 Mettl8 Mettl9 Mfap4 Mfsd6 Mgam
Mgrn1 Micall1 Micu3 Mid2 Midn Mief2 Miga1 Mindy2 Mip Mkln1 Mkrn1 Mlana Mlc1 Mlf2 Mlh1 Mlh3 Mlxip Mmd Mmgt1 Mmp2 Mmp24 Mmp25 Mob3c Mon2 Mospd1
Mpp7 Mpped1 Mpped2 Mprip Mpzl2 Mr1 Mras Mrc2 Mrpl12 Mrpl17 Ms4a8a Msi2 Msl1 Msmo1 Msx2 Mtcl3 Mtf1 Mtfr1l Mtmr9 Mtor Mtrf1 Mtss1 Mturn Muc21 Mvb12b
Myadml2 Mycbp2 Mycl Myl4 Mylip Mylk4 Myo1d Myo6 Myo9b Myot Myoz3 Myrf Myt1 Myzap N4bp2l2 Naa38 Naa50 Nabp2 Nalf2 Nampt Nanos1 Napepld Nat1 Nav1 Ncam1
Ndc1 Ndor1 Ndp Ndufa9 Nebl Necap1 Nek7 Neto1 Neto2 Neurl1b Nexmif Nfam1 Nfat5 Nfib Nfya Ngdn Nhej1 Nherf2 Nhlh1 Nipa1 Nipal1 Nkain1 Nkain2 Nkd1 Nkx2-2
Nlrc5 Nlrp2 Nodal Arc Nox4 Npepps Npr3 Nptxr Nr2c1 Nr3c1 Nr5a1 Nrbp2 Nrg3 Nrip1 Nrip3 Nrn1 Nsa2 Nsun5 Nt5m Ntng2 Ntrk2 Nucks1 Nudt13 Nudt3 Nudt8
Nufip2 Nup160 Nup210 Nup50 Nup98 Oaz2 Ogn Ogt Olfml2a Olig1 Onecut2 Opcml Opn4 Or51e1 Ormdl2 Osbp Osbpl3 Osbpl5 Osbpl6 Osr1 Ovgp1 Ovol1 Oxct1 P2RY11 P3h3
Pabpc5 Pacc1 Pafah1b1 Paip2b Pakap Pan3 Paqr3 Pard3b Pate4 Pax3 Pax5 Pax8 Pbdc1 Pcdh15 Pcdh17 Pcdh18 Pcdhb12 Pcdhb7 Pcgf3 Pck1 Pcolce2 Pcsk1 Pcsk9 Pdcd6ip Pde4b
Pde4d Pde4dip Pde6b Pdlim5 Pdrg1 Pds5b Pdxk Peg10 Peg3 Perp Pex3 Pex5l Pgap1 Pgpep1l Pgr Phc3 Phf13 Phf14 Phf20l1 Phf21a Phf8 Phkb Pi4kb Pias3 Pigr
Pip4k2a Pirt Pkia Pla2g12a Plcl1 Plcxd3 Pld1 Plekha2 Plekha8 Plekhg3 Plekhg5 Plekhm3 Plin2 Plp1 Plscr1 Plxna2 Plxna4 Pnkd Pnma8a Podxl Pola1 Polr2d POLR2J3 Pomgnt1 Popdc1
Popdc2 Pot1a Pou2f1 Pou3f1 PPAN-P2RY11 Ppard Ppargc1a Ppdpf Pphln1 Ppil2 Ppip5k2 Ppl Ppm1a Ppm1m Ppp1cc Ppp1r12a Ppp1r3a Ppp1r3c Ppp6c Ppp6r1 Pptc7 Prcd Prdm10 Prdx3 Prelid2
Mbp Prkab2 Prkar2b Prkca Prkce Prlr Proser1 Prpf4b Prr12 Prr14l Prr5l Prrg1 Prrx2 Prss53 Psd2 Psmb2 Psmb8 Psrc1 Ptar1 Ptgdr Ptger3 Pthlh Ptpn1 Ptpn11 Ptpn14
Ptpn3 Ptpn4 Ptprb Ptprd Ptprj Ptprt Ptx3 Pum3 Purb Pwwp2a Pmp22 Pxmp4 Tns1 Qki Qtman Rab11fip2 Rab11fip3 Rab15 Rab22a Rab27b Rab28 Rab2b Rab31 Rab3b Rab3gap1
Rab4a Rab5b Rab6b Rab8b Rac1 Rad21 Rad23b Raf1 Ralgapa2 Ralgapb Ralgps1 Ranbp2 Ranbp9 Rap2a Rap2b Rasgrp1 Rasl10b Rbbp6 Rbbp9 Rbfox1 Rbfox2 Rbm12 Rbm4 Rbm41 Rbm43
Rbms1 Rbms2 Rbms3 Rbsn Rcbtb1 Rcor1 Rcor3 Reps2 Rexo1 Rfc3 Rflnb Rfwd3 Rfxap Rgs4 Rgs5 Rgs6 Rgs7bp Rhbdd1 Rhov Ric3 Rictor Rimbp2 Rimklb Rims3 Rin1
Rit1 Rnase4 Rnf122 Rnf128 Rnf138 Rnf157 Rnf169 Rnf24 Rnf34 Rnf39 Rnf40 Rnf44 Rnf8 Robo2 Rpl3 Rpp30 Rprd1b RPS10-NUDT3 Rps6ka3 Rrp7a Rsad2 Rsph4a Rtl5 Rtn3 Rufy2
Rundc3a Rundc3b Runx1t1 Cabp1 Sacm1l Safb2 Samd12 Samd13 Samtor Sarm1 Sash1 Sbf2 Scamp1 Scamp3 SCD5 Sclt1 Scn1a Scn3b Scn4b Scn5a Scn8a Scn9a Scrt2 Sdc2 Sec14l1
Sec14l3 Sec16a Sec23a Sel1l Selenoi Selenot Sema3d Sema3g Sema5a Semg1 Sephs1 Sepsecs Septin11 Septin3 Septin6 Serpinb7 Serpine1 Sertad2 Sertm1 Sesn1 Sesn2 Setd6 Setdb2 Aig1 Sf3a1
Sf3b3 Sfmbt2 Sfrp1 Sgcd Sgms1 Sgms2 Sh2d1a Sh3bgrl2 Sh3d19 Sh3gl2 Sh3glb1 Sh3pxd2b Sh3tc2 Shank3 Shb Shc3 Shc4 She Shisa6 Shisal2b Shroom3 Sidt2 Sigmar1 Sike1 Sipa1l3
Sirpa Ski Slain2 Slc12a8 Slc14a1 Slc16a14 Slc16a9 Slc17a6 Slc17a8 Slc1a2 Slc1a4 Slc20a2 Slc22a2 Slc22a23 SLC22A31 Gda Slc25a36 Slc25a44 Slc26a2 Slc26a9 Slc2a12 Slc30a7 Slc31a1 Slc35a5 Slc35b4
Slc35d2 Slc35f1 Slc36a1 Slc38a12 Slc40a1 Slc41a2 Slc43a2 Slc44a5 Slc5a7 Slc5a9 Slc6a14 Slc6a17 Slc71a2 Slc7a6 Slc8a3 Slco4c1 Slit1 Slitrk1 Sln Smad5 Smc1a Smc5 Smg1 Smoc2 Smpdl3b
Smtnl2 Smurf1 Smyd2 Snap29 Sned1 Snph Snrpd1 Snx20 Snx21 Sod1 Sorcs1 Sord Sort1 Sos1 Sowahb Sox1 Sox6 Sp1 Spata33 Spata6 Spats2l Spcs3 Spg7 Sphkap Spin1
Spink6 Spire1 Spn Spns2 Spopl Spred1 Spry3 Sptlc3 Add1 Srf Srp72 Srrm1 Srsf11 Srsf12 Srsf4 Ssh2 Ssna1 Sspn St13 St18 St3gal4 St8sia1 St8sia3 St8sia4 Stard13
Stard9 Stat1 Stau1 Stau2 Stc2 Steap2 Stim1 Stk24 Stk35 Stmn1 Stom Ston1 Strbp Strn Strn3 Stx16 Stx3 Stxbp4 Styx Syncrip Syngr1 Synpo2 Syt14 Syt15 Syt2
Syt9 Tab3 Tacc1 Tafa4 Tagap Tagln3 Tanc2 Tasor Tbc1d10b Tbc1d14 Tbc1d21 Tbc1d30 Tbcel Tbck Tbl1x Tbpl1 Tbrg1 Tbx3 Tcaf1 Tceal8 Tdrd6 Tead1 Tecpr2 Teddm1a Tenm1
Tent4b Tent5a Terf2 Tet3 Tex14 Tfcp2 Tfrc Tgfbr2 Tgm2 Thbs1 Them4 Thrb Thsd4 Thsd7a Thumpd1 Tial1 Tigar Timcc Timm13 Tirap Tlcd3a Tll1 Tm2d2 Tm6sf1 Tm9sf4
Tma16 TMEM155 Tmem181a Tmem182 Tmem184a Tmem185b Tmem201 Tmem220 Tmem236 Tmem245 Tmem248 Tmem252 Tmem33 Tmem35a Tmem43 Tmem44 Tmem52b Tmem64 Tmem79 Tmod2 Tmprss11d Tnfaip1 Tnfrsf8 Tnfrsf9 Tnfsf11
Tnfsf15 Tnpo1 Tnpo2 Tnr Tnrc6b Tnxb Tom1l2 Tox2 TP63 TPD52L3 Tpm3 Tppp Tprg1 Tpsab1 Tpsb2 Trak1 Tram1l1 Tram2 Trappc11 Trappc8 Trarg1 Trdn Treml4 Trhde Trim10
Trim13 Trim33 Trim44 Trim45 Trim58 Trim62 Trim63 Trim66 Trim9 Triobp Triqk Trmt10b Trp53inp2 Trpc1 Trpm7 Trps1 Tsc22d1 Tspoap1 Ttc28 Ttc33 Ttc9 Tuba8 Twf1 Twsg1 Txlnb
Tyw5 U2surp Ubac1 Ube2f Ube2j2 Ube2l3 Ube2o Ube2q1 Ubfd1 Ubn1 Ubr1 Ubxn2b Uck2 Ucp2 Ufm1 Uhmk1 Unc13c Unc5c Unc79 Unc80 Usb1 Ush1c Ush2a Uso1 Usp10
Usp18 Usp24 Usp3 Usp53 Usp9x Utp25 Utrn Vangl1 Vash2 Vat1l Vdr Vegfb Vip Vipr2 Vopp1 Vps13a Vps13d Vps35 Vps52 Vstm4 Vti1a Vwa1 Vwa8 Wasf3 Washc4
Wdhd1 Wdr33 Wdr47 Wfs1 Whr1 Wipf2 Wipf3 Wt1 Wwox Wwtr1 Xirp1 Xkr5 Xkrx Xpc Xpr1 Xylb Yipf3 Ypel2 Ythdc2 Ythdf1 Ywhab Zbtb34 Zbtb38 Zbtb39 Zbtb40
Zbtb43 Zbtb44 Zbtb7b Zbtb7c Zc2hc1a Zc3h12b Zc3h12c Zc3h14 Zcchc8 Zdhhc15 Zdhhc2 Zdhhc21 Zdhhc3 Zdhhc8 Zeb2 Zfand2a Zfp1 Pex1 Zfp322a Zfp341 Zfp365 Zfp367 Zfp385b Zfp445 Zfp532
Zfp609 Zfp62 Zfp641 Zfp697 Zfp704 Zfp750 Zic1 Zic3 Zic4 Zim3 Zkscan8 Zmat3 ZNF154 ZNF180 ZNF197 ZNF236 ZNF286A ZNF324 ZNF324B ZNF558 ZNF645 ZNF671 ZNF747 Zpbp Zpld1
Zpr1 Zranb1 Zscan20 Zscan26 Zscan29 Zswim5 Zxdb Zzef1 Zzz3
